atransferrinemia
Rattus norvegicus, Alliance of Genome Resources disease annotations

A metal metabolism disorder that is characterized by transferrin deficiency, microcytic anemia, and iron loading, and has material basis in autosomal recessive inheritance of homozygous or compound heterozygous mutation in the structural gene for transferrin (TF) on chromosome 3q22.

Identifier: DOID:0050649
Synonyms: Congenital Atransferrinemia; Familial hypotransferrinemia; TF-RELATED CONDITION
Parent terms: is a autosomal recessive disease; is a metal metabolism disorder
Evidence codes: IEA electronic annotation

Associated genes (1):
- Tf (transferrin): implicated via orthology, IEA based on TF (Hsa), Trf (Mmu)
